Organism: Xenopus laevis
Source: Gene Ontology annotations
Aspect: cellular component
Evidence codes: IEA electronic annotation; ISS sequence or structural similarity

Genes annotated directly (3):
- pcgf3.S (polycomb group ring finger 3 S homeolog): part of, IEA
- pcgf5.L (polycomb group ring finger 5 L homeolog): part of, IEA
- pcgf6.L (polycomb group ring finger 6 L homeolog): part of, IEA

Genes annotated directly: part of, ISS (7):
phc2.L, bmi1.S, bmi1.L, ring1.S, pcgf1.L, csnk2b.S, ring1.L

Further genes annotated to more specific terms (13):
aebp2.S bap1.L cbx2.L cbx2.S cbx7.L cbx7.S eed.L eed.S ezh2.L ezh2.S rbbp4.L rbbp4.S rbbp7.L

GO term: PcG protein complex
A chromatin-associated multiprotein complex containing Polycomb Group proteins. In Drosophila, Polycomb group proteins are involved in the long-term maintenance of gene repression, and PcG protein complexes associate with Polycomb group response elements (PREs) in target genes to regulate higher-order chromatin structure.
Identifier: GO:0031519
Synonyms: Polycomb Group protein complex
Parent terms: is a nuclear protein-containing complex
Child terms with annotated genes: ESC/E(Z) complex (8); PRC1 complex (7); PR-DUB complex (1)
